GO term: apical cytoplasm
Species: Mus musculus
Database: Gene Ontology annotations
Description: The region of the cytoplasm located at the apical side of the cell. Used in reference to animal polarized epithelial cells.
Identifier: GO:0090651
Parent terms: is a cellular anatomical structure; part of cytoplasm; part of apical part of cell
Aspect: cellular component
Evidence codes: IDA direct assay; ISO sequence orthology

Genes annotated directly (6):
- Snx10 (sorting nexin 10): located in, IDA (part of peptic cell; part of stomach fundus gastric gland) PMID:25811986
- Adcy3 (adenylate cyclase 3): located in, ISO
- Dnaaf11 (dynein axonemal assembly factor 11): is active in, IDA (part of tracheal epithelial cell; part of trachea) PMID:27353389
- Vangl2 (VANGL planar cell polarity 2): located in, IDA (part of ependymal cell; part of brain ventricle) PMID:25333478; IDA (part of tracheal epithelial cell; part of trachea epithelium) PMID:25333478
- Myo7b (myosin VIIB): located in, IDA PMID:24725409
- Gnal (guanine nucleotide binding protein, alpha stimulating, olfactory type): located in, ISO
